abnormal pterygoid bone morphology
Mus musculus, Mouse Genome Informatics, Mammalian Phenotype annotations of single-gene genotypes

any structural anomaly of the bone region which corresponds to the inner plate of the pterygoid process of the mammalian skull

Identifier: MP:0004453
Parent terms: is a abnormal pterygoid process morphology
Child terms with annotated genes: small pterygoid bone (7)

Genes whose perturbation gives this phenotype (6):
- Dlx2 (distal-less homeobox 2): Dlx2<tm1Jlr>/Dlx2<tm1Jlr> PMID:7590232
- Dlx5 (distal-less homeobox 5): Dlx5<tm1Jlr>/Dlx5<tm1Jlr> PMID:10433912; Dlx5<tm1Levi>/Dlx5<tm1Levi> PMID:10433909
- Fgfr1 (fibroblast growth factor receptor 1): Fgfr1<tm2Jrt>/Fgfr1<tm2Jrt> PMID:12514106
- Foxf2 (forkhead box F2): Foxf2<tm1Miu>/Foxf2<tm1Miu> PMID:12812790
- Otx2 (orthodenticle homeobox 2): Otx2<tm1Sia>/Otx2<+> PMID:7590242
- Zeb1 (zinc finger E-box binding homeobox 1): Zeb1<tm2Yhi>/Zeb1<tm2Yhi> PMID:9389660

Further genes annotated to more specific terms (6):
Bmp7, Foxc2, Prrx1, Gsc, Foxi3, Mn1
